Xanthomonas phage Lf: curated Gene Ontology annotations
Source: UniProt-GOA
Evidence codes: ISS sequence or structural similarity

host cell membrane (cellular component, GO:0033644)
- III (Attachment protein G3P): located in, ISS
- VI (Head virion protein G6P): located in, ISS

host cell plasma membrane (cellular component, GO:0020002)
- I (Gene 1 protein): located in, ISS
